microRNA: cfa-miR-8872
Species: Canis lupus familiaris
Database: miRDB v6.0
Method: targets predicted by MirTarget, scored from 50 to 100; a score above 80 is most likely real

Predicted targets, score 80 to 90 (30):
ACSF3 ALDH9A1 ASGR1 DNAJC7 DOCK6 DPYSL5 FBXL7 GAS7 GPR142 GPR62 HEYL HTATSF1 KCNS2 KNSTRN LOC100682701 LOC102153214 NUB1 PBX1 PHB1 RNGTT SOX12 STEAP4 STK31 TCAF1 TIMD4
TMEM52B TMEM74 TTC23L ZBTB45 ZNF346

Predicted targets, score 90 to 100 (10):
MTX3 FLRT2 GAB1 MID1 TTL TEX264 NUFIP2 FBXW11 ACMSD PDYN

Transcript models since retired from RefSeq, score 80 or more (74):
XM_014111441, XM_014114570, XM_005621075, XM_014111443, XM_542722, XM_538800, XM_014118580, XM_014106573, XM_005620563, XM_005631938, XM_014118581, XM_014111837, XM_014111435, XM_005627876, XM_005619426, XM_014113603, XM_014114547, XM_005627875, XM_014122712, XM_005634273, XM_014118578, XM_014118579, XM_014116112, XM_014115681, XM_005626530,
XM_005621073, XM_005627874, XM_014111437, XM_014116757, XM_005631768, XM_014122196, XM_545786, XM_005634274, XM_546969, XM_005634272, XM_014111436, XM_005620561, XM_014114230, XM_005633458, XM_005627877, XM_014111438, XM_014111434, XM_014111442, XM_005620052, XM_014121406, XM_014111839, XM_014111433, XM_005633457, XM_538625, XM_014114558,
XM_014107999, XM_014122194, XM_014122153, XM_014111444, XM_005641874, XM_005616010, XM_005616011, XM_848200, XM_014122713, XM_014109364, XM_005630214, XM_014111439, XM_014121467, XM_014122195, XM_005633459, XM_850778, XM_014121505, XM_014115135, XM_014113011, XM_541338, XM_014111440, XM_005640940, XM_014113012, XM_014113946
